Organism: Mus musculus
Source: MSigDB 2026.2.Mm, GO biological process

Members (35):
- Acp2 (acid phosphatase 2, lysosomal)
- Arg1 (arginase, liver)
- Bpifa1 (BPI fold containing family A, member 1)
- Bpifa5 (BPI fold containing family A, member 5)
- Bsg (basigin)
- Bst2 (bone marrow stromal cell antigen 2)
- Cav1 (caveolin 1, caveolae protein)
- Cd4 (CD4 antigen)
- Cd74 (CD74 antigen (invariant polypeptide of major histocompatibility complex, class II antigen-associated))
- Ch25h (cholesterol 25-hydroxylase)
- Cxcl5 (C-X-C motif chemokine ligand 5)
- Exoc2 (exocyst complex component 2)
- Exoc7 (exocyst complex component 7)
- F2rl1 (F2R like trypsin receptor 1)
- Fbln1 (fibulin 1)
- Fmr1 (fragile X messenger ribonucleoprotein 1)
- Fuca2 (fucosidase, alpha-L- 2, plasma)
- Furin (furin, paired basic amino acid cleaving enzyme)
- Hmgb1 (high mobility group box 1)
- Hs3st5 (heparan sulfate (glucosamine) 3-O-sulfotransferase 5)
- Itgav (integrin alpha V)
- Lgals1 (lectin, galactose binding, soluble 1)
- Ltf (lactotransferrin)
- Nectin2 (nectin cell adhesion molecule 2)
- P4hb (prolyl 4-hydroxylase, beta polypeptide)
- Pomc (pro-opiomelanocortin-alpha)
- Ppara (peroxisome proliferator activated receptor alpha)
- Smpd1 (sphingomyelin phosphodiesterase 1, acid lysosomal)
- Tmprss2 (transmembrane protease, serine 2)
- Tmprss4 (transmembrane protease, serine 4)
- Trim11 (tripartite motif-containing 11)
- Trim15 (tripartite motif-containing 15)
- Trim25 (tripartite motif-containing 25)
- Trim38 (tripartite motif-containing 38)
- Trim62 (tripartite motif-containing 62)

Gene set: GOBP_REGULATION_OF_BIOLOGICAL_PROCESS_INVOLVED_IN_SYMBIOTIC_INTERACTION
regulation of biological process involved in symbiotic interaction
Exact source: GO:0043903
